Organism: Homo sapiens
Source: miEAA, TransmiR Transcription factors precursor

microRNAs (4):
- hsa-mir-12136
- hsa-mir-4485
- hsa-mir-6805
- hsa-mir-4676

microRNA set: TAF2
